# Human rhinovirus A1 1C

Organism: Homo sapiens
Source: Enrichr library Virus-Host PPI P-HIPSTer 2020
Set type: human proteins that interact, or are predicted to interact, with a virus or viral protein
Resource: http://phipster.org/

Genes (23):
BAG3, BRCA1, CD55, CFH, CFHR1, CFHR2, CFHR4, CFHR5, CSMD1, CSMD2, EP300, ESR1, FBLN7, FN1, GRB2, ICAM1, NPM1, SELP, SRC, SRPX, STAT1, STAT3, SVEP1
